GO term: chromosome organization
Species: Nakaseomyces glabratus CBS 138
Database: Gene Ontology annotations
Description: A process that is carried out at the cellular level that results in the assembly, arrangement of constituent parts, or disassembly of chromosomes, structures composed of a very long molecule of DNA and associated proteins that carries hereditary information. This term covers covalent modifications at the molecular level as well as spatial relationships among the major components of a chromosome.
Identifier: GO:0051276
Synonyms: chromosome organisation; DNA condensation
Parent terms: is a organelle organization
Child terms with annotated genes: sister chromatid segregation (28); sister chromatid cohesion (11); chromosome condensation (4); telomere organization (11); maintenance of DNA repeat elements (6); kinetochore organization (8); chromosome organization involved in meiotic cell cycle (6); DNA conformation change (1)
Aspect: biological process
Evidence codes: IEA electronic annotation

Genes annotated directly: acts upstream of or within, IEA (5):
CAGL0L12298g, CAGL0H02805g, CAGL0F02079g, CAGL0L12188g, CAGL0D05258g

Further genes annotated to more specific terms (62):
CAGL0B02673g, CAGL0C01903g, CAGL0C03135g, CAGL0C04433g, CAGL0D02684g, CAGL0D04620g, CAGL0E00473g, CAGL0E05720g, CAGL0E06182g, CAGL0F01397g, CAGL0F02959g, CAGL0F05797g, CAGL0G08129g, CAGL0G08470g, CAGL0G09889g, CAGL0H06281g, CAGL0H07535g, CAGL0H09438g, CAGL0I02288g, CAGL0I02464g, CAGL0I03432g, CAGL0I05544g, CAGL0I07029g, CAGL0I07161g, CAGL0I08899g,
CAGL0I09064g, CAGL0J00517g, CAGL0J01507g, CAGL0J05500g, CAGL0J07216g, CAGL0J08030g, CAGL0J08888g, CAGL0J11638g, CAGL0J11660g, CAGL0K05731g, CAGL0K06941g, CAGL0K11440g, CAGL0L01199g, CAGL0L04136g, CAGL0L04290g, CAGL0L09823g, CAGL0M07898g, CAGL0M09559g, CBF1, EST2, HHT1, HHT2, HHT3, HTZ1, INO80,
KAR3, MSH2, PPH21, REC8, RFA1, STH1, TBF1, TLC1, TOP2, VIP1, YKU70, YKU80
